Organism: Rattus norvegicus
Source: Gene Ontology annotations
Aspect: cellular component
Evidence codes: IDA direct assay

Genes annotated directly (2):
- Hnrnpa1 (heterogeneous nuclear ribonucleoprotein A1): located in, IDA PMID:10633080
- Hnrnpc (heterogeneous nuclear ribonucleoprotein C): located in, IDA PMID:10633080

GO term: nucleoplasmic periphery of the nuclear pore complex
Nucleoplasm situated in close proximity and peripheral to a nuclear pore complex.
Identifier: GO:1990826
Parent terms: is a cellular anatomical structure; part of nucleoplasm
